Organism: Bos taurus
Source: Gene Ontology annotations
Aspect: biological process
Evidence codes: IEA electronic annotation

Genes annotated directly (3):
- DYNC1H1 (dynein cytoplasmic 1 heavy chain 1): involved in, IEA
- MLC1 (modulator of VRAC current 1): involved in, IEA
- SPAG5 (sperm associated antigen 5): involved in, IEA

Further genes annotated to more specific terms (68):
ABCA12, ACTN2, AKAP5, AKT1, ATP2A1, B3GAT3, BAG3, BORCS5, CAMK1, CDH1, CEP131, CEP290, CHP2, CPSF6, DHX9, ECT2, EFCAB7, EHD1, EIPR1, EP300, EZR, GRK2, HCLS1, HDAC3, ICE1,
JUP, KIF20B, LEP, MLLT6, MSN, NCBP2, NEDD4, NRDE2, OAZ1, OAZ2, OAZ3, PCM1, PCNT, PIK3R1, PIK3R2, PRKCD, PRKD1, PRR5L, PTPN22, PTPN23, RAB21, RBM22, RDX, RIOK2, RIPOR1,
RUFY3, RUFY4, SCP2, SFN, SIRT6, SORL1, STK11, STX11, TARDBP, TBC1D20, TGFB1, TPR, TRIM28, XPO4, YWHAE, ZC3H12A, ZFAND1, ZPR1

GO term: positive regulation of intracellular transport
Any process that activates or increases the frequency, rate or extent of the directed movement of substances within cells.
Identifier: GO:0032388
Synonyms: up regulation of intracellular transport; up-regulation of intracellular transport; upregulation of intracellular transport
Parent terms: is a regulation of intracellular transport; is a positive regulation of cellular process; is a positive regulation of transport
Regulates: positively regulates intracellular transport
Child terms with annotated genes: positive regulation of intracellular lipid transport (2); positive regulation of nucleocytoplasmic transport (35); positive regulation of intracellular protein transport (43); positive regulation of vesicle transport along microtubule (2); positive regulation of calcium ion import into sarcoplasmic reticulum (1); positive regulation of ER to Golgi vesicle-mediated transport (2); positive regulation of vacuolar transport (1); positive regulation of retrograde transport, endosome to Golgi (1); positive regulation of intraciliary retrograde transport (1); positive regulation of early endosome to late endosome transport (5); positive regulation of retrograde axon cargo transport (2); positive regulation of endocytic recycling (5)
